Disease: porencephaly
Species: Mus musculus
Database: Rat Genome Database disease ontology annotations
Description: A brain disease that is characterized by encephalomalacia and cystic brain lesions.
Identifier: DOID:0060263
Synonyms: ADT1P; congenital porencephaly; developmental porencephaly; encephaloclastic porencephaly; familial porencephalic white matter disease; Familial Porencephaly
Parent terms: is a microcephaly; is a Malformations of Cortical Development, Group III
Child terms with annotated genes: autosomal dominant brain small vessel disease 2A (2)
Evidence codes: IAGP association of genotype and phenotype; ISO sequence orthology

Genes annotated directly (2):
- Col4a1 (collagen, type IV, alpha 1): IAGP from MouseDO; ISO from ClinVar PMID:16159887; ISO from CTD PMID:23225343
- Col4a2 (collagen, type IV, alpha 2): ISO from CTD; ISO PMID:26708157

Further genes annotated to more specific terms (1):
Col4a4
